GO term: deoxycytidine catabolic process
Species: Homo sapiens
Database: Gene Ontology annotations
Description: The chemical reactions and pathways resulting in the breakdown of deoxycytidine, 2-deoxyribosylcytosine, one of the four major nucleosides of DNA.
Identifier: GO:0006217
Synonyms: deoxycytidine breakdown; deoxycytidine catabolism; deoxycytidine degradation
Parent terms: is a deoxycytidine metabolic process; is a pyrimidine deoxyribonucleoside catabolic process
Aspect: biological process
Evidence codes: IBA biological aspect of ancestor

Genes annotated directly (1):
- CDA (cytidine deaminase): involved in, IBA
